Organism: Sus scrofa
Source: Gene Ontology annotations
Aspect: biological process
Evidence codes: IEA electronic annotation

Genes annotated directly (2):
- EMILIN1 (elastin microfibril interfacer 1): involved in, IEA
- IL6 (interleukin 6): involved in, IEA

GO term: negative regulation of collagen biosynthetic process
Any process that stops, prevents, or reduces the frequency, rate or extent of the chemical reactions and pathways resulting in the formation of collagen, any of a group of fibrous proteins of very high tensile strength that form the main component of connective tissue in animals.
Identifier: GO:0032966
Synonyms: negative regulation of collagen anabolism; negative regulation of collagen biosynthesis; negative regulation of collagen formation; negative regulation of collagen synthesis
Parent terms: is a negative regulation of biosynthetic process; is a negative regulation of collagen metabolic process; is a regulation of collagen biosynthetic process
Regulates: negatively regulates collagen biosynthetic process
